Organism: Homo sapiens
Source: miEAA, miRTarBase mature

microRNAs (25):
- hsa-miR-6756-3p
- hsa-miR-193a-5p
- hsa-miR-6127
- hsa-miR-6130
- hsa-miR-649
- hsa-miR-8485
- hsa-miR-4510
- hsa-miR-6769a-3p
- hsa-miR-6129
- hsa-miR-1249-5p
- hsa-miR-6797-5p
- hsa-miR-1972
- hsa-miR-6133
- hsa-miR-4443
- hsa-miR-3127-3p
- hsa-miR-331-3p
- hsa-miR-7157-3p
- hsa-miR-6827-5p
- hsa-miR-6737-3p
- hsa-miR-5008-3p
- hsa-miR-1225-3p
- hsa-miR-432-5p
- hsa-miR-4650-5p
- hsa-miR-1914-5p
- hsa-miR-6515-5p

microRNA set: ING5
